Organism: Saccharomyces cerevisiae S288C
Source: Gene Ontology annotations
Aspect: molecular function
Evidence codes: IEA electronic annotation

Genes annotated directly (1):
- YJU3 (acylglycerol lipase): enables, IEA

GO term: fatty-acyl-ethyl-ester synthase activity
Catalysis of the reaction: a long-chain-acyl ethyl ester + H2O = a long-chain carboxylic acid + ethanol.
Identifier: GO:0030339
Synonyms: fatty-acyl ethyl ester synthase
Parent terms: is a carboxylic ester hydrolase activity
